GO term: valine-tRNA ligase activity
Species: Candida tropicalis MYA-3404
Database: Gene Ontology annotations
Description: Catalysis of the reaction: L-valine + ATP + tRNA(Val) = L-valyl-tRNA(Val) + AMP + diphosphate + 2 H+.
Identifier: GO:0004832
Synonyms: valyl-tRNA synthetase activity
Parent terms: is a aminoacyl-tRNA ligase activity
Aspect: molecular function
Evidence codes: IEA electronic annotation

Genes annotated directly (1):
- VAS1 (valine--tRNA ligase): enables, IEA
